Gene set: shc1
Organism: Homo sapiens
Source: Harmonizome dataset GeneRIF Biological Term Annotations
Set type: biological term
Association: gene-biological term associations from literature-supported statements describing functions of genes
Measurement: association by literature curation
SHC (Src homology 2 domain containing) transforming protein 1. This gene encodes three main isoforms that differ in activities and subcellular location. While all three are adapter proteins in signal transduction pathways, the longest (p66Shc) may be involved in regulating life span and the effects of reactive oxygen species. The other two isoforms, p52Shc and p46Shc, link activated receptor tyrosine kinases to the Ras pathway by recruitment of the GRB2/SOS complex. p66Shc is not involved in Ras activation. Unlike the other two isoforms, p46Shc is targeted to the mitochondrial matrix. Several transcript variants encoding different isoforms have been found for this gene. [provided by RefSeq, Feb 2011] (NCBI Entrez Gene Database, 6464)

Genes (10):
AXL, JTB, CCT3, SOCS5, MIR365A, JAK1, IKZF3, MTOR, COPA, SHC1
